# protein kinase B binding (GO:0043422)

Organism: Homo sapiens
Source: miEAA, GO Annotations indirect mature

microRNAs (193):
hsa-miR-30b-3p, hsa-miR-5703, hsa-miR-1296-5p, hsa-miR-3940-3p, hsa-miR-6513-5p, hsa-miR-149-3p, hsa-miR-92a-2-5p, hsa-miR-6760-5p, hsa-miR-3132, hsa-miR-6516-5p, hsa-miR-4747-5p, hsa-miR-106a-5p, hsa-miR-6780a-5p, hsa-miR-34a-5p, hsa-miR-6869-5p, hsa-miR-4271, hsa-miR-887-5p, hsa-miR-6769b-5p, hsa-miR-6880-5p, hsa-miR-1306-5p, hsa-miR-1250-3p, hsa-miR-6766-5p, hsa-miR-30c-1-3p, hsa-miR-491-5p, hsa-miR-1827,
hsa-miR-7106-5p, hsa-miR-3163, hsa-miR-6083, hsa-miR-4717-5p, hsa-miR-128-3p, hsa-miR-6808-5p, hsa-miR-298, hsa-miR-500a-3p, hsa-miR-4743-5p, hsa-miR-2681-5p, hsa-miR-1321, hsa-miR-650, hsa-miR-4725-3p, hsa-miR-96-5p, hsa-miR-6825-5p, hsa-miR-6783-5p, hsa-miR-16-5p, hsa-miR-615-3p, hsa-miR-6788-5p, hsa-miR-3164, hsa-miR-583, hsa-miR-4738-3p, hsa-miR-6756-5p, hsa-miR-1273h-5p, hsa-miR-5196-5p,
hsa-miR-377-5p, hsa-miR-6765-5p, hsa-miR-1225-3p, hsa-miR-383-3p, hsa-miR-6893-5p, hsa-miR-6745, hsa-miR-194-3p, hsa-miR-190a-3p, hsa-miR-5683, hsa-miR-335-3p, hsa-miR-8085, hsa-miR-3689c, hsa-miR-605-3p, hsa-miR-3609, hsa-miR-526b-5p, hsa-miR-340-5p, hsa-miR-4735-5p, hsa-miR-3913-5p, hsa-miR-4455, hsa-miR-6883-5p, hsa-miR-3925-3p, hsa-miR-5692a, hsa-miR-2114-3p, hsa-miR-766-3p, hsa-miR-100-5p,
hsa-miR-3612, hsa-miR-4644, hsa-miR-1343-5p, hsa-miR-423-3p, hsa-miR-6807-5p, hsa-miR-7160-3p, hsa-miR-574-5p, hsa-miR-5197-3p, hsa-miR-4516, hsa-miR-6873-5p, hsa-miR-124-3p, hsa-miR-24-3p, hsa-miR-3686, hsa-miR-4668-5p, hsa-miR-6823-3p, hsa-miR-6779-5p, hsa-miR-6778-5p, hsa-miR-3119, hsa-miR-2909, hsa-miR-101-5p, hsa-miR-6769a-5p, hsa-miR-940, hsa-miR-4483, hsa-miR-1293, hsa-miR-6133,
hsa-miR-4306, hsa-let-7e-5p, hsa-miR-455-3p, hsa-miR-6799-5p, hsa-miR-6086, hsa-miR-6127, hsa-miR-375-3p, hsa-miR-130b-3p, hsa-miR-4728-5p, hsa-miR-135a-5p, hsa-miR-4311, hsa-miR-3689b-3p, hsa-miR-138-5p, hsa-miR-495-5p, hsa-miR-324-3p, hsa-miR-450a-1-3p, hsa-miR-1304-5p, hsa-miR-6851-5p, hsa-miR-6511a-5p, hsa-miR-6763-5p, hsa-miR-146b-5p, hsa-miR-562, hsa-miR-3122, hsa-miR-3689d, hsa-miR-1229-5p,
hsa-miR-4512, hsa-miR-5696, hsa-miR-6861-5p, hsa-miR-633, hsa-miR-7847-3p, hsa-miR-1247-3p, hsa-miR-218-5p, hsa-miR-4510, hsa-miR-4448, hsa-miR-1910-3p, hsa-miR-27a-3p, hsa-miR-6871-5p, hsa-miR-21-5p, hsa-miR-6820-3p, hsa-miR-6130, hsa-miR-6878-5p, hsa-miR-185-5p, hsa-miR-32-5p, hsa-miR-548ah-5p, hsa-miR-93-5p, hsa-miR-6781-5p, hsa-miR-1233-3p, hsa-miR-125a-5p, hsa-miR-6499-3p, hsa-miR-1249-5p,
hsa-miR-146a-5p, hsa-miR-3689a-3p, hsa-miR-579-3p, hsa-miR-30c-2-3p, hsa-miR-6731-5p, hsa-miR-33a-5p, hsa-miR-6134, hsa-miR-3202, hsa-miR-564, hsa-miR-4284, hsa-miR-135b-5p, hsa-miR-192-5p, hsa-let-7b-5p, hsa-miR-6785-5p, hsa-miR-92a-3p, hsa-miR-877-3p, hsa-miR-410-3p, hsa-miR-27b-3p, hsa-miR-197-5p, hsa-miR-92b-3p, hsa-miR-3714, hsa-miR-6748-5p, hsa-miR-6895-5p, hsa-miR-215-5p, hsa-miR-3150a-3p,
hsa-miR-939-5p, hsa-miR-6797-5p, hsa-miR-4537, hsa-miR-374a-5p, hsa-miR-3175, hsa-miR-3148, hsa-miR-1233-5p, hsa-miR-6780b-5p, hsa-miR-515-5p, hsa-miR-519e-5p, hsa-miR-363-5p, hsa-miR-4756-5p, hsa-miR-7977, hsa-miR-1253, hsa-miR-4434, hsa-miR-6129, hsa-miR-664b-3p, hsa-miR-4739
